# ornithine carbamoyltransferase deficiency

Organism: Danio rerio
Source: Alliance of Genome Resources disease annotations
Evidence codes: IEA electronic annotation

An urea cycle disorder that involves a mutated and ineffective form of the enzyme ornithine transcarbamylase.

Associated genes (2):
- igfbp3 (insulin like growth factor binding protein 3): marker via orthology, IEA based on IGFBP3 (Hsa)
- otc (ornithine transcarbamylase): implicated via orthology, IEA based on OTC (Hsa), Otc (Mmu)

Identifier: DOID:9271
Synonyms: deficiency disease, ornithine carbamoyltransferase; deficiency of citrulline phosphorylase; Ornithine Transcarbamylase Deficiencies; Ornithine Transcarbamylase Deficiency; Ornithine Transcarbamylase Deficiency Disease; ORNITHINE TRANSCARBAMYLASE DEFICIENCY, HYPERAMMONEMIA DUE TO
Parent terms: is a X-linked monogenic disease; is a Hyperammonemia; is a urea cycle disorder
